# Toe Syndactyly

Organism: Homo sapiens
Source: Harmonizome dataset DisGeNET Gene-Disease Associations
Set type: disease
Association: gene-disease associations curated from genetic association studies
Measurement: genetic association by data aggregation from genome-wide association and other genetic association studies

Webbing or fusion of the toes, involving soft parts only or including bone structure. Bony fusions are revered to as bony Syndactyly if the fusion occurs in a radio-ulnar axis. Fusions of bones of the toes in a proximo-distal axis are refered to as Symphalangism. (Human Phenotype Ontology, HP_0001770)

Genes (89):
- TRIO (trio Rho guanine nucleotide exchange factor)
- GLI3 (GLI family zinc finger 3)
- SCN8A (sodium voltage-gated channel alpha subunit 8)
- MED12 (mediator complex subunit 12)
- HUWE1 (HECT, UBA and WWE domain containing E3 ubiquitin protein ligase 1)
- GJA1 (gap junction protein alpha 1)
- PTCH1 (patched 1)
- PTCHD1 (patched domain containing 1)
- MEIS2 (Meis homeobox 2)
- SLC12A6 (solute carrier family 12 member 6)
- SETD5 (SET domain containing 5)
- NEDD4L (NEDD4 like E3 ubiquitin protein ligase)
- CDC45 (cell division cycle 45)
- RHOBTB2 (Rho related BTB domain containing 2)
- HOXD13 (homeobox D13)
- ABL1 (ABL proto-oncogene 1, non-receptor tyrosine kinase)
- SMAD4 (SMAD family member 4)
- ZNF81 (zinc finger protein 81)
- RAB39B (RAB39B, member RAS oncogene family)
- PAK3 (p21 (RAC1) activated kinase 3)
- CDKL5 (cyclin dependent kinase like 5)
- SIK3 (SIK family kinase 3)
- EBP (EBP cholestenol delta-isomerase)
- BMP2 (bone morphogenetic protein 2)
- GDF5 (growth differentiation factor 5)
- USP27X (ubiquitin specific peptidase 27 X-linked)
- CERT1 (ceramide transporter 1)
- CNKSR2 (connector enhancer of kinase suppressor of Ras 2)
- AGTR2 (angiotensin II receptor type 2)
- NOG (noggin)
- PHF6 (PHD finger protein 6)
- SYNGAP1 (synaptic Ras GTPase activating protein 1)
- BHLHA9 (basic helix-loop-helix family member a9)
- SOX5 (SRY-box transcription factor 5)
- ARX (aristaless related homeobox)
- MYCN (MYCN proto-oncogene, bHLH transcription factor)
- MID2 (midline 2)
- KYNU (kynureninase)
- RPS6KA3 (ribosomal protein S6 kinase A3)
- ACSL4 (acyl-CoA synthetase long chain family member 4)
- TSPAN7 (tetraspanin 7)
- IFT38 (intraflagellar transport 38)
- NIPBL (NIPBL cohesin loading factor)
- SALL1 (spalt like transcription factor 1)
- CEP55 (centrosomal protein 55)
- ZNF41 (zinc finger protein 41)
- FTSJ1 (FtsJ RNA 2'-O-methyltransferase 1)
- DDX11 (DEAD/H-box helicase 11)
- SLC9A7 (solute carrier family 9 member A7)
- ARCN1 (archain 1 coat protein complex I subunit delta)
- RBPJ (recombination signal binding protein for immunoglobulin kappa J region)
- MAN1B1 (mannosidase alpha class 1B member 1)
- CLCF1 (cardiotrophin like cytokine factor 1)
- PIGY (phosphatidylinositol glycan anchor biosynthesis class Y)
- HCFC1 (host cell factor C1)
- AFG2A (AAA ATPase AFG2A)
- GNE (glucosamine (UDP-N-acetyl)-2-epimerase/N-acetylmannosamine kinase)
- DLG3 (discs large MAGUK scaffold protein 3)
- ARHGEF6 (Rac/Cdc42 guanine nucleotide exchange factor 6)
- DHCR7 (7-dehydrocholesterol reductase)
- BCOR (BCL6 corepressor)
- UPF3B (UPF3B regulator of nonsense mediated mRNA decay)
- CLCN4 (Cl-/H+ antiporter 4)
- KCTD1 (potassium channel tetramerization domain containing 1)
- USP9X (ubiquitin specific peptidase 9 X-linked)
- TBX15 (T-box transcription factor 15)
- CKAP2L (cytoskeleton associated protein 2L)
- FGFR2 (fibroblast growth factor receptor 2)
- FRMPD4 (FERM and PDZ domain containing 4)
- RAD51 (RAD51 recombinase)
- LMBR1 (limb development membrane protein 1)
- ADNP (activity dependent neuroprotector homeobox)
- STEEP1 (STING1 ER exit protein 1)
- ZNF711 (ZFX family zinc finger ZNF711)
- DMD (dystrophin)
- TP63 (tumor protein p63)
- POLR3A (RNA polymerase III subunit A)
- MECP2 (methyl-CpG binding protein 2)
- DEAF1 (DEAF1 transcription factor)
- GDI1 (GDP dissociation inhibitor 1)
- ALG13 (ALG13 UDP-N-acetylglucosaminyltransferase subunit)
- BMPR1B (bone morphogenetic protein receptor type 1B)
- SHANK3 (SH3 and multiple ankyrin repeat domains 3)
- TXNL4A (thioredoxin like 4A)
- IQSEC2 (IQ motif and Sec7 domain ArfGEF 2)
- IL1RAPL1 (interleukin 1 receptor accessory protein like 1)
- FGFR1 (fibroblast growth factor receptor 1)
- SYP (synaptophysin)
- PIK3CA (phosphatidylinositol-4,5-bisphosphate 3-kinase catalytic subunit alpha)

Link: https://www.disgenet.org/browser/0/1/0/C4021234
